# hydroxymethylpyrimidine kinase activity

Organism: Saccharomyces cerevisiae S288C
Source: Gene Ontology annotations
Aspect: molecular function
Evidence codes: IBA biological aspect of ancestor; IDA direct assay; IEA electronic annotation; IGI genetic interaction; RCA reviewed computational analysis

Catalysis of the reaction: 4-amino-5-hydroxymethyl-2-methylpyrimidine + ATP = 4-amino-2-methyl-5-phosphomethylpyrimidine + ADP + 2 H+.

Genes annotated directly (3):
- THI20 (trifunctional hydroxymethylpyrimidine kinase/phosphomethylpyrimidine kinase/thiaminase): enables, IDA PMID:15614489; IGI with UniProtKB:P30136 PMID:15614489; IGI with UniProtKB:P40191 PMID:15614489; IGI with UniProtKB:P76422 PMID:15614489; 4 more
- THI21 (bifunctional hydroxymethylpyrimidine kinase/phosphomethylpyrimidine kinase): enables, IDA PMID:15614489; IGI with UniProtKB:P30136 PMID:15614489; IGI with UniProtKB:P40191 PMID:15614489; IGI with UniProtKB:P76422 PMID:15614489; 3 more
- THI22 (putative phosphomethylpyrimidine kinase): enables, IBA

Identifier: GO:0008902
Parent terms: is a kinase activity; is a phosphotransferase activity, alcohol group as acceptor
